Organism: Homo sapiens
Source: Enrichr library HuBMAP ASCTplusB augmented 2022
Set type: marker genes of a cell type
Resource: https://hubmapconsortium.github.io/ccf-asct-reporter/

Genes (103):
DPYSL5, SCAMP5, RAB11FIP4, C2CD4C, EFNB3, CRMP1, PLPPR5, RIMS4, MAPK4, PRR36, RHBDL3, NELL2, CKB, SNN, KCNF1, SEMA5B, GALNT8, SHD, C1QTNF4, KCNJ4, MAGEL2, TMEM74B, RTN4R, NECTIN1, ADGRB2,
SEPTIN3, RPRM, RAB3A, PCDH8, RCOR2, LINGO1, SOX21, FNDC5, CNIH2, SYNGR3, GNAZ, KCNH2, KLHDC9, B4GALNT4, ARHGEF4, EEF1A2, CACNG4, GPR27, VSTM2L, MGAT5B, FAM241B, TMEM59L, FAM171A2, ATOH7, CSPG5,
BAIAP3, ADGRL1, SLIT1, OGDHL, SST, PNCK, CELSR2, FBLL1, LRRC10B, DCAF12L2, STMN3, PSD, TMEM121B, BEND5, CAMKV, SV2A, LOC105374971, GAL3ST3, TMEM179, SMIM45, BRSK2, MAPK8IP1, CASKIN1, KCNN1, COL26A1,
CDK5R1, CAMSAP3, CTXN1, REEP1, EFNA3, PLPPR3, NXPH2, JPH3, DUSP8, ISLR2, PALM, GNG3, FXYD6, LOC105374973, TMEM198, CCDC184, ASPNAT, RASL10B, NECAB2, ENHO, RAB6B, CHRNB2, RP11-364B14.3, PNMA8A, NKAIN1,
CADM4, SMIM10L2A, KCNH3

Set: Exc L3-5 RORB RPRM - Brain
